Organism: Danio rerio
Source: Alliance of Genome Resources disease annotations
Evidence codes: IEA electronic annotation

Associated genes (1):
- dennd5a (DENN domain containing 5A): implicated via orthology, IEA based on DENND5A (Hsa)

Disease: developmental and epileptic encephalopathy 49
A developmental and epileptic encephalopathy characterized by neonatal onset of seizures, global developmental delay with intellectual disability and lack of speech, hypotonia, spasticity, and coarse facial features that has material basis in homozygous or compound heterozygous mutation in the DENND5A gene on chromosome 11p15.
Identifier: DOID:0080441
Synonyms: DEE49; DENND5A-RELATED CONDITION; early infantile epileptic encephalopathy 49; EIEE49
Parent terms: is a early infantile epileptic encephalopathy; is a autosomal recessive disease; is a developmental and epileptic encephalopathy
